decreased dopamine level
Mus musculus, Mouse Genome Informatics, Mammalian Phenotype annotations of single-gene genotypes

less than the normal amount of this catecholamine neurotransmitter and neurohormone, derived from tyrosine and the precursor to norepinephrine and epinephrine; functions as a neurotransmitter in the brain and as a hormone to inhibit the release of prolactin from the anterior lobe of the pituitary

Identifier: MP:0005643
Synonyms: reduced dopamine level
Parent terms: is a abnormal dopamine level
Child terms with annotated genes: decreased nervous system dopamine level (6)

Genes whose perturbation gives this phenotype (37):
- Celf6 (CUGBP, Elav-like family member 6): Celf6<tm1.2Jdd>/Celf6<tm1.2Jdd> PMID:23407934
- Ddc (dopa decarboxylase): Ddc<tm1.1Nwlh>/Ddc<tm1.1Nwlh> PMID:23275025; Ddc<tm1Umon>/Ddc<tm1Umon> PMID:28973165
- Drd3 (dopamine receptor D3): Drd3<tm1Rmw>/Drd3<tm1Rmw> PMID:12044470
- Esr2 (estrogen receptor 2 (beta)): Esr2<tm1Unc>/Esr2<tm1Unc> PMID:15642619
- Foxp2 (forkhead box P2): Foxp2<tm2.1Woen>/Foxp2<tm2.1Woen> PMID:19490899
- Gch1 (GTP cyclohydrolase 1): Gch1<tm1.2Drg>/Gch1<tm1.2Drg> PMID:25557619
- Gjb6 (gap junction protein, beta 6): Gjb6<tm1Kwi>/Gjb6<+> PMID:12911759
- Gpr37 (G protein-coupled receptor 37): Gpr37<tm2Gtva>/Gpr37<tm2Gtva> PMID:15218106; Gpr37<tm1.1Ryot>/Gpr37<tm1.1Ryot> PMID:17889953
- Hipk2 (homeodomain interacting protein kinase 2): Hipk2<tm1Ejh>/Hipk2<tm1Ejh> PMID:17159989
- Hprt1 (hypoxanthine phosphoribosyltransferase 1): Hprt1<b-m3>/Y PMID:7509865; Hprt1<b-m1>/Y PMID:3221240; Hprt1<b-m2>/Y PMID:3221240; 1 more
- Il6 (interleukin 6): Il6<tm1Poli>/Il6<tm1Poli> PMID:9875345
- Kcnj6 (potassium inwardly-rectifying channel, subfamily J, member 6): Kcnj6<wv>/Kcnj6<wv> PMID:7062116
- Khdrbs2 (KH domain containing, RNA binding, signal transduction associated 2): Khdrbs2<Tg(LRRK2*R1441G)135Cjli>/Khdrbs2<+> PMID:19503083
- Mdk (midkine): Mdk<tm1Tmu>/Mdk<tm1Tmu> PMID:19217924
- Nenf (neuron derived neurotrophic factor): Nenf<tm1Mkga>/Nenf<tm1Mkga> PMID:24058337
- nm3: nm3/nm3 PMID:14966677
- Nr4a2 (nuclear receptor subfamily 4, group A, member 2): Nr4a2<tm1Omc>/Nr4a2<tm1Omc> PMID:9520484; Nr4a2<tm1Omc>/Nr4a2<+> PMID:15589522; Nr4a2<tm1Tpe>/Nr4a2<tm1Tpe> PMID:9092472; 2 more
- Per1 (period circadian clock 1): Per1<tm1Drw>/Per1<tm1Drw> PMID:25673850
- Pgam5 (phosphoglycerate mutase family member 5): Pgam5<tm1a(EUCOMM)Wtsi>/Pgam5<tm1a(EUCOMM)Wtsi> PMID:25222142
- Pink1 (PTEN induced putative kinase 1): Pink1<tm1Shn>/Pink1<tm1Shn> PMID:17563363; Pink1<tm1Aub>/Pink1<tm1Aub> PMID:19492057; Pink1<tm1Hbu>/Pink1<tm1Hbu> PMID:21249202
- Pitx3 (paired-like homeodomain transcription factor 3): Pitx3<ak>/Pitx3<ak> PMID:12829322
- Plat (plasminogen activator, tissue): Plat<tm1Mlg>/Plat<tm1Mlg> PMID:14988509
- Prl (prolactin): Prl<tm1Hmn>/Prl<tm1Hmn> PMID:9724019
- Ptger1 (prostaglandin E receptor 1 (subtype EP1)): Ptger1<tm1Sna>/Ptger1<tm1Sna> PMID:16247016
- Pts (6-pyruvoyl-tetrahydropterin synthase): Pts<tm1Ich>/Pts<tm1Ich> PMID:11517215
- Slc18a2 (solute carrier family 18 (vesicular monoamine), member 2): Slc18a2<tm1Edw>/Slc18a2<tm1Edw> PMID:15496457; Slc18a2<tm1Edw>/Slc18a2<tm1Edw> PMID:9427250; Slc18a2<tm1Edw>/Slc18a2<+> PMID:9427250; 2 more
- Slc6a3 (solute carrier family 6 (neurotransmitter transporter, dopamine), member 3): Slc6a3<tm1Mca>/Slc6a3<tm1Mca> PMID:10564358; Slc6a3<tm1.1Jaja>/Slc6a3<tm1.1Jaja> PMID:22143804; Slc6a3<tm2(HBEGF)Rpa>/Slc6a3<+> PMID:25068655
- Snca (synuclein, alpha): Snca<tm1Rosl>/Snca<tm1Rosl> PMID:10707987; Snca<tm1.1Koks>/Snca<+> PMID:18622040
- Sorcs2 (sortilin-related VPS10 domain containing receptor 2): Sorcs2<tm1Anyk>/Sorcs2<tm1Anyk> PMID:24908487
- Spr (sepiapterin reductase): Spr<tm1Spo>/Spr<tm1Spo> PMID:16532389; Spr<tm1Lex>/Spr<tm1Lex> PMID:18201550
- Sstr2 (somatostatin receptor 2): Sstr2<tm1Pce>/Sstr2<tm1Pce> PMID:12752788
- Tgfb2 (transforming growth factor, beta 2): Tgfb2<tm1Doe>/Tgfb2<+> PMID:16257223
- Th (tyrosine hydroxylase): Th<tm1Tna>/Th<tm1Tna> PMID:7592982; Th<tm1Srt>/Th<tm1Srt> PMID:10212311; Th<tm2Te>/Th<tm2Te> PMID:12704806
- Tnc (tenascin C): Tnc<tm1Sia>/Tnc<tm1Sia> PMID:8660327
- Tor1a (torsin family 1, member A (torsin A)): Tor1a<tm1Yql>/Tor1a<+> PMID:16242683
- Ucp2 (uncoupling protein 2 (mitochondrial, proton carrier)): Ucp2<tm1Lowl>/Ucp2<tm1Lowl> PMID:15634780
- Vps35 (VPS35 retromer complex component): Vps35<Gt(RRK261)Byg>/Vps35<+> PMID:26203154

Further genes annotated to more specific terms (5):
Lrtm2 Pah Cdh2 Ppargc1a Gpr88
